# regulation of glucose import (GO:0046324)

Organism: Mus musculus
Source: miEAA, GO Annotations indirect mature

microRNAs (36):
mmu-miR-1187, mmu-miR-1195, mmu-miR-1198-5p, mmu-miR-1199-5p, mmu-miR-17-5p, mmu-miR-181b-5p, mmu-miR-1969, mmu-miR-301b-3p, mmu-miR-3089-5p, mmu-miR-329-3p, mmu-miR-335-3p, mmu-miR-340-5p, mmu-miR-3473c, mmu-miR-362-3p, mmu-miR-384-3p, mmu-miR-3961, mmu-miR-425-5p, mmu-miR-466a-5p, mmu-miR-466d-5p, mmu-miR-466e-5p, mmu-miR-466f-3p, mmu-miR-466i-3p, mmu-miR-466i-5p, mmu-miR-466k, mmu-miR-466l-5p,
mmu-miR-466m-3p, mmu-miR-466o-3p, mmu-miR-466p-5p, mmu-miR-467f, mmu-miR-511-3p, mmu-miR-669f-3p, mmu-miR-7a-5p, mmu-miR-7b-5p, mmu-miR-883a-3p, mmu-miR-883a-5p, mmu-miR-883b-3p
